glycosphingolipid biosynthetic process
Drosophila melanogaster, Gene Ontology annotations

The chemical reactions and pathways resulting in the formation of a glycosphingolipid, a compound composed of a ceramide backbone covalently linked to at least one carbohydrate moiety.

Identifier: GO:0006688
Synonyms: glycosphingolipid anabolism; glycosphingolipid biosynthesis; glycosphingolipid formation; glycosphingolipid synthesis; glycosylceramide biosynthetic process
Parent terms: is a glycosphingolipid metabolic process; is a glycolipid biosynthetic process; is a sphingolipid biosynthetic process
Child terms with annotated genes: glucosylceramide biosynthetic process (2); arthro-series glucosylceramide biosynthetic process (7)
Aspect: biological process
Evidence codes: IBA biological aspect of ancestor; IEA electronic annotation; NAS non-traceable author statement

Genes annotated directly (7):
- alpha4GT1 (alpha1,4-galactosyltransferase 1): involved in, IBA; IEA
- alpha4GT2 (alpha1,4-galactosyltransferase 2): involved in, IBA; IEA
- beta4GalNAcTA (beta1,4-N-acetylgalactosaminyltransferase A): involved in, IBA
- beta4GalNAcTB (beta1,4-N-acetylgalactosaminyltransferase B): involved in, IBA
- brn (brainiac): involved in, IBA
- GlcAT-P (Glucuronyltransferase P): involved in, NAS PMID:12511570
- GlcAT-S (Glucuronyltransferase S): involved in, NAS PMID:12511570

Further genes annotated to more specific terms (3):
GABPI egh GlcT
